Organism: Homo sapiens
Source: CellMarker 2.0
Tissue: Embryonic heart
Condition: normal

Marker genes (17):
- PODXL (podocalyxin like): experiment (PMID 31465963)
- SSEA4: experiment (PMID 30730308)
- CD9 (CD9 molecule): experiment (PMID 31465963)
- GAL (galanin and GMAP prepropeptide): experiment (PMID 31465963)
- ZFP42 (ZFP42 zinc finger protein): experiment (PMID 31465963)
- CRIPTO (cripto, EGF-CFC family member): experiment (PMID 31465963)
- DPPA4 (developmental pluripotency associated 4): experiment (PMID 31465963)
- Tra-1-60: experiment (PMID 30730309)
- POU5F1 (POU class 5 homeobox 1): experiment (PMID 31465963)
- SOX2 (SRY-box transcription factor 2): experiment (PMID 31465963)
- DPPA2 (developmental pluripotency associated 2): experiment (PMID 31465963)
- DNMT3B (DNA methyltransferase 3 beta): experiment (PMID 31465963)
- GRB7 (growth factor receptor bound protein 7): experiment (PMID 31465963)
- LEFTY1 (left-right determination factor 1): experiment (PMID 31465963)
- GDF3 (growth differentiation factor 3): experiment (PMID 31465963)
- NANOG (Nanog homeobox): experiment (PMID 31465963)
- TCL1A (TCL1 family AKT coactivator A): experiment (PMID 31465963)

Cell type: Stem cell, Embryonic heart
Cell Ontology: CL:0000034
Papers: Distinct pathological signatures in human cellular models of myotonic dystrophy subtypes. JCI insight 2019 (PMID 30730308) | Distinct pathological signatures in human cellular models of myotonic dystrophy subtypes. A&A practice 2019 (PMID 30730309) | Landscape of Enhancer-Enhancer Cooperative Regulation during Human Cardiac Commitment. Molecular therapy. Nucleic acids 2019 (PMID 31465963)
